Organism: Danio rerio
Source: Gene Ontology annotations
Aspect: biological process
Evidence codes: IDA direct assay; IEA electronic annotation

Genes annotated directly (2):
- slc4a2a (solute carrier family 4 member 2a): acts upstream of or within, IDA PMID:15914778 | involved in, IEA
- slc4a2b (solute carrier family 4 member 2b): acts upstream of or within, IDA PMID:18046018 | involved in, IEA

Genes annotated directly: involved in, IEA (10):
- slc4a10a (solute carrier family 4 member 10a)
- slc4a10b (solute carrier family 4 member 10b)
- slc4a11 (solute carrier family 4 member 11)
- slc4a3 (solute carrier family 4 member 3)
- slc4a4a (solute carrier family 4 member 4a)
- slc4a4b (solute carrier family 4 member 4b)
- slc4a5a (solute carrier family 4 member 5a)
- slc4a5b (solute carrier family 4 member 5b)
- slc4a7 (solute carrier family 4 member 7)
- slc4a8 (solute carrier family 4 member 8)

Further genes annotated to more specific terms (89):
abcc4, ano10a, ano2a, ano2b, ano6, best1, best2, best4, bsnd, cftr, clcc1, clcn1a, clcn1b, clcn2b, clcn3, clcn5a, clcn5b, clcn6, clic2, clic6, gabra1, gabra2a, gabra2b, gabra5, gabra6a,
gabra6b, gabrb1, gabrb2a, gabrb3, gabrb4, gabrd, gabrg1, gabrg2, gabrg3, gabrp, gabrr1, gabrr2a, gabrr3b, gabrz, glra1, glra3, glra4a, glrba, gphra, lrrc8ab, lrrc8c, lrrc8da, mfsd8, pacc1, si:zfos-323e3.4,
slc12a1, slc12a10.1, slc12a10.2, slc12a10.3, slc12a2, slc12a2l, slc12a3, slc12a4, slc12a5a, slc12a5b, slc12a6, slc12a7a, slc12a7b, slc12a8, slc12a9, slc17a6a, slc17a6b, slc17a8, slc22a7b.3, slc25a14, slc26a1, slc26a10, slc26a2, slc26a4, slc26a5,
slc26a6.2, slc26a6l2, slc39a14, slc5a5, slc5a8l, slc6a14, slc6a2, ttyh1, ttyh2, ttyh2l, ttyh3a, ttyh3b, vdac3, zgc:153039

GO term: monoatomic anion transport
The directed movement of a monoatomic anion, into, out of or within a cell, or between cells, by means of some agent such as a transporter or pore. Monatomic anions (also called simple anions) are negatively charged ions consisting of exactly one atom.
Identifier: GO:0006820
Parent terms: is a monoatomic ion transport
Child terms with annotated genes: chloride transport (83); iodide transport (3); monoatomic anion transmembrane transport (95)
